Organism: Homo sapiens
Source: miEAA, NPInter precursor

microRNAs (1):
- hsa-mir-1296

microRNA set: PPP6R1
